Organism: Homo sapiens
Source: Harmonizome dataset DisGeNET Gene-Disease Associations
Set type: disease
Association: gene-disease associations curated from genetic association studies
Measurement: genetic association by data aggregation from genome-wide association and other genetic association studies

Genes (246):
ABCA13, ABCB1, ABCC2, ABCG2, ACKR5, ACVRL1, ADIPOQ, ADIPOR1, ADIPOR2, AHR, AKR1A1, AKT1, ALB, ALK, AMACR, ANKHD1, ANP32B, ANXA6, APH1A, AR, ARC, ARSA, ASPSCR1, AVP, AXL,
B2M, BAP1, BCL2, BGLAP, BIRC7, BNIP3, BSG, BSND, C1QBP, CA9, CALR, CASP2, CASP8, CBLL2, CBS, CCK, CCN3, CD24, CD274, CD38, CD68, CD70, CD82, CDH15, CDH16,
CDH3, CDHR5, CDK1, CDKN2B, CEBPB, CEP55, CHCHD2, CHEK2, CLDN1, CLDN8, COL11A1, COL11A2, COL18A1, COL5A1, COL6A3, CRABP1, CRABP2, CRP, CSF2, CTLA4, CTNNB1, CTSK, CXCL8, CXCR2, CXCR4,
DAB2IP, DAPK1, DEGS1, DKK1, DKK2, DKK3, DNMT1, DVL2, EGLN1, EGLN2, EIF3D, EIF4EBP1, ENPP2, EPAS1, EPCAM, ERAP2, ERBB2, ETFA, EZH2, FGB, FGFR2, FH, FHIT, FLCN, FLT1,
FN1, FOLH1, FSTL1, GATA5, GH1, GLIS3, GPT, GRP, GSTK1, HIF1A, HLA-A, HLA-C, HNF1B, HOXA11, HOXB13, ICAM1, IFNA1, IFNA13, IFNB1, IFNG, IGF1, IGF1R, IGFBP7, IL1B, IL2,
IL24, IL4, IL6, INTS1, ITGA5, JADE1, KDR, KIT, KLRC1, KMT2A, KRAS, KRT7, LAMP2, LARP6, LGALS3, LRRFIP1, MAL2, MAP2K7, MAPK3, MDM2, MED15, MET, MT-CO2, MTOR, MUC1,
MUL1, MYC, NAMPT, NCR1, NCR3, NEDD8, NES, NOX4, P2RY1, PARP1, PAX2, PAX8, PBRM1, PCNA, PDCD1, PDGFRB, PFN1, PITX1, PKM, PNRC2, POLR2A, POMC, PRCC, PRDX1, PRKCZ,
PRKN, PROM1, PSEN1, PTEN, PTGS2, PTPRG, PTPRU, PYCARD, QPCT, RAP1GAP, RARB, RASSF1, RBP1, RBP2, REG1A, RNF139, RPL17, RPL17-C18orf32, SAGE1, SAMD9, SDHB, SDHC, SDHD, SELP, SERPINE1,
SETD2, SFPQ, SH3GL2, SIRT1, SKA1, SLC25A3, SLCO6A1, SMG1, SMUG1, SNCA, SOX2, SPATA2, SPHK1, SST, STAT3, SULF2, SUSD2, TBC1D8, TBC1D9, TERT, TET2, TFE3, TFEB, TGFB1, TICAM2,
TMED7, TMED7-TICAM2, TNF, TNFRSF12A, TNFSF12, TNFSF12-TNFSF13, TNFSF13, TNFSF13B, TP53, TRAM1, TSC1, TSC2, UBASH3B, UBE2F, UHRF1, VCL, VEGFA, VHL, WWOX, XRCC1, YBX1

Gene list: Refractory Cytopenia Of Childhood
Link: https://www.disgenet.org/browser/0/1/0/C2826323
